GO term: negative regulation of neuron apoptotic process
Species: Xenopus tropicalis
Database: Gene Ontology annotations
Description: Any process that stops, prevents, or reduces the frequency, rate or extent of cell death by apoptotic process in neurons.
Identifier: GO:0043524
Synonyms: down regulation of neuron apoptosis; down-regulation of neuron apoptosis; downregulation of neuron apoptosis; negative regulation of programmed cell death, neurons
Parent terms: is a negative regulation of apoptotic process; is a regulation of neuron apoptotic process
Regulates: negatively regulates neuron apoptotic process
Aspect: biological process
Evidence codes: IBA biological aspect of ancestor; IEA electronic annotation; ISS sequence or structural similarity

Genes annotated directly (6):
- crlf1 (cytokine receptor-like factor 1): acts upstream of or within, IEA | involved in, IBA
- ndnf (neuron-derived neurotrophic factor): acts upstream of or within, ISS
- cntf (ciliary neurotrophic factor): acts upstream of or within, IEA
- clcf1 (cardiotrophin like cytokine factor 1): acts upstream of or within, IEA
- foxb1 (forkhead box B1): acts upstream of or within, ISS
- vstm2l (V-set and transmembrane domain containing 2 like): acts upstream of or within, IEA

Genes annotated directly: involved in, IBA (9):
- agap2 (ArfGAP with GTPase domain, ankyrin repeat and PH domain 2)
- bdnf (brain-derived neurotrophic factor)
- faim2 (Fas apoptotic inhibitory molecule 2)
- grina (glutamate ionotropic receptor NMDA type subunit associated protein 1)
- ngf (nerve growth factor)
- ntf4 (neurotrophin 4)
- ppip5k1 (diphosphoinositol pentakisphosphate kinase 1)
- retreg1 (reticulophagy regulator 1)
- tmbim1 (transmembrane BAX inhibitor motif containing 1)
